Disease: azoospermia
Species: Homo sapiens
Database: Alliance of Genome Resources disease annotations
Description: A male infertility disease characterized by the absence of any measurable level of sperm in semen.
Identifier: DOID:14227
Parent terms: is a male infertility
Child terms with annotated genes: spermatogenic failure 3 (2); spermatogenic failure 15 (1); spermatogenic failure 4 (1); spermatogenic failure 22 (1); spermatogenic failure 14 (1); spermatogenic failure 23 (1); X-linked spermatogenic failure 2 (1); congenital bilateral absence of vas deferens (2); spermatogenic failure 48 (1); spermatogenic failure 52 (1); spermatogenic failure 50 (1); spermatogenic failure 61 (1); spermatogenic failure 62 (1); spermatogenic failure 60 (1); spermatogenic failure 59 (1)
Evidence codes: IAGP association of genotype and phenotype; IEA electronic annotation; IEP expression pattern

Associated genes (32):
- BRDT (bromodomain testis associated): marker, IEP PMID:22035730 | implicated, IAGP PMID:22016351
- CDC42BPG (CDC42 binding protein kinase gamma): implicated via orthology, IEA based on gek (Dme)
- SYCP3 (synaptonemal complex protein 3): implicated via orthology, IEA based on Sycp3 (Mmu)
- ERCC1 (ERCC excision repair 1, endonuclease non-catalytic subunit): implicated, IAGP PMID:18616887
- UBE2G1 (ubiquitin conjugating enzyme E2 G1): implicated via orthology, IEA based on CDC34 (Sce)
- TDRKH (tudor and KH domain containing): implicated via orthology, IEA based on papi (Dme)
- DMRT2 (doublesex and mab-3 related transcription factor 2): implicated via orthology, IEA based on dmrt11E (Dme)
- SCAPER (S-phase cyclin A associated protein in the ER): implicated via orthology, IEA based on ssp3 (Dme)
- ESRRG (estrogen related receptor gamma): implicated via orthology, IEA based on ERR (Dme)
- YIPF5 (Yip1 domain family member 5): implicated via orthology, IEA based on Yip1d1 (Dme)
- CDC42BPB (CDC42 binding protein kinase beta): implicated via orthology, IEA based on gek (Dme)
- BSCL2 (BSCL2 lipid droplet biogenesis associated, seipin): implicated via orthology, IEA based on Bscl2 (Rno)
- NDST1 (N-deacetylase and N-sulfotransferase 1): implicated via orthology, IEA based on sfl (Dme)
- PTPRD (protein tyrosine phosphatase receptor type D): implicated via orthology, IEA based on Lar (Dme)
- NDST3 (N-deacetylase and N-sulfotransferase 3): implicated via orthology, IEA based on sfl (Dme)
- RBBP4 (RB binding protein 4, chromatin remodeling factor): implicated via orthology, IEA based on Caf1-55 (Dme)
- RBBP7 (RB binding protein 7, chromatin remodeling factor): implicated via orthology, IEA based on Caf1-55 (Dme)
- UBE2R2 (ubiquitin conjugating enzyme E2 R2): implicated via orthology, IEA based on CDC34 (Sce)
- CDC42BPA (CDC42 binding protein kinase alpha): implicated via orthology, IEA based on gek (Dme)
- PTPRS (protein tyrosine phosphatase receptor type S): implicated via orthology, IEA based on Lar (Dme)
- SNRPA1 (small nuclear ribonucleoprotein polypeptide A'): implicated via orthology, IEA based on U2A (Dme)
- ESRRB (estrogen related receptor beta): implicated via orthology, IEA based on ERR (Dme)
- ISYNA1 (inositol-3-phosphate synthase 1): implicated via orthology, IEA based on Inos (Dme)
- CLDN2 (claudin 2): implicated, IAGP
- GOPC (golgi associated PDZ and coiled-coil motif containing): implicated via orthology, IEA based on Gopc (Mmu)
- ZNF622 (zinc finger protein 622): implicated via orthology, IEA based on CG6769 (Dme)
- ESRRA (estrogen related receptor alpha): implicated via orthology, IEA based on ERR (Dme)
- NDST4 (N-deacetylase and N-sulfotransferase 4): implicated via orthology, IEA based on sfl (Dme)
- YIPF7 (Yip1 domain family member 7): implicated via orthology, IEA based on Yip1d1 (Dme)
- PTPRF (protein tyrosine phosphatase receptor type F): implicated via orthology, IEA based on Lar (Dme)
- NDST2 (N-deacetylase and N-sulfotransferase 2): implicated via orthology, IEA based on sfl (Dme)
- CDC34 (cell division cycle 34, ubiquitin conjugating enzyme): implicated via orthology, IEA based on CDC34 (Sce)

Further genes annotated to more specific terms (16):
- ADGRG2 (adhesion G protein-coupled receptor G2)
- C14orf39 (chromosome 14 open reading frame 39)
- CFTR (CF transmembrane conductance regulator)
- M1AP (meiosis 1 associated protein)
- MEIOB (meiosis specific with OB-fold)
- RNF212 (ring finger protein 212)
- SLC26A8 (solute carrier family 26 member 8)
- SRSF6 (serine and arginine rich splicing factor 6)
- STAG3 (STAG3 cohesin complex component)
- SYCE1 (synaptonemal complex central element protein 1)
- TERB1 (telomere repeat binding bouquet formation protein 1)
- TERB2 (telomere repeat binding bouquet formation protein 2)
- TEX11 (testis expressed 11)
- TEX14 (testis expressed 14, intercellular bridge forming factor)
- XRCC2 (X-ray repair cross complementing 2)
- ZMYND15 (zinc finger MYND-type containing 15)
